L-valine:2-oxoglutarate transaminase activity
Candidozyma auris, Gene Ontology annotations

Catalysis of the reaction: L-valine + 2-oxoglutarate = 3-methyl-2-oxobutanoate + L-glutamate.

Identifier: GO:0052655
Synonyms: L-valine aminotransferase activity; L-valine-2-oxoglutarate transaminase activity
Parent terms: is a branched-chain-amino-acid:2-oxoglutarate transaminase activity
Aspect: molecular function
Evidence codes: IEA electronic annotation

Genes annotated directly (1):
- B9J08_002453: enables, IEA
